Organism: Homo sapiens
Source: miEAA, miRTarBase mature

microRNAs (3):
- hsa-let-7e-5p
- hsa-miR-335-5p
- hsa-miR-205-5p

microRNA set: SQLE
